Organism: Canis lupus familiaris
Source: Gene Ontology annotations
Aspect: biological process
Evidence codes: IEA electronic annotation

Genes annotated directly (1):
- DDX11 (DEAD/H-box helicase 11): involved in, IEA

Further genes annotated to more specific terms (3):
- NIPBL (NIPBL cohesin loading factor)
- STAG3 (STAG3 cohesin complex component)
- NAA50 (N-alpha-acetyltransferase 50, NatE catalytic subunit)

GO term: establishment of sister chromatid cohesion
The process in which the sister chromatids of a replicated chromosome become associated with each other during S phase.
Identifier: GO:0034085
Parent terms: is a cell cycle process; part of sister chromatid cohesion
Child terms with annotated genes: establishment of mitotic sister chromatid cohesion (2); establishment of meiotic sister chromatid cohesion (1)
